GO0006509 membrane protein ectodomain proteolysis
Mus musculus, miEAA, miRWalk GO mature

microRNAs (20):
mmu-miR-19b-3p mmu-miR-17-5p mmu-miR-124-3p mmu-miR-362-5p mmu-miR-328-3p mmu-miR-223-3p mmu-miR-136-5p mmu-miR-425-5p mmu-miR-181a-5p mmu-miR-297a-5p mmu-miR-301b-3p mmu-miR-24-3p mmu-miR-15a-5p mmu-miR-324-3p mmu-miR-541-5p mmu-miR-7b-5p mmu-miR-9-5p mmu-miR-298-5p mmu-miR-340-5p mmu-miR-30e-5p
